# 3'(2'),5'-bisphosphate nucleotidase activity

Organism: Gallus gallus
Source: Gene Ontology annotations
Aspect: molecular function
Evidence codes: IBA biological aspect of ancestor; IEA electronic annotation

Catalysis of the reaction: adenosine 3',5'-bisphosphate + H2O = adenosine 5'-phosphate + phosphate.

Genes annotated directly (2):
- BPNT1 (3'(2'), 5'-bisphosphate nucleotidase 1): enables, IEA; IBA
- IMPAD1 (inositol monophosphatase domain containing 1): enables, IEA

Identifier: GO:0008441
Synonyms: 3'(2'),5' bisphosphate nucleotidase activity
Parent terms: is a nucleotidase activity
